Organism: Homo sapiens
Source: miEAA, NPInter precursor

microRNAs (1):
- hsa-mir-6807

microRNA set: FAM214A
